lipoprotein transport
Xenopus laevis, Gene Ontology annotations

The directed movement of any conjugated, water-soluble protein in which the nonprotein group consists of a lipid or lipids, into, out of or within a cell, or between cells, by means of some agent such as a transporter or pore.

Identifier: GO:0042953
Parent terms: is a protein transport; is a lipoprotein localization
Aspect: biological process
Evidence codes: ISS sequence or structural similarity

Genes annotated directly (2):
- unc119b.S (unc-119 lipid binding chaperone B S homeolog): acts upstream of or within, ISS
- vmp1.L (vacuole membrane protein 1 L homeolog): acts upstream of or within, ISS
